# horizontal nucleus of the diagonal band, transitional part

Organism: Mus musculus
Source: Enrichr library Allen Brain Atlas
Set type: genes expressed above or below the brain average in a brain structure
Resource: http://www.brain-map.org/

Up-regulated or higher (301):
Aadac, Aarsd1, Accs, Acer3, Acsm5, Actrt2, Adam28, Adamts18, Adcy5, Adora2a, Prg3, Alkbh8, Alox12, Alppl2, Alx3, Angptl7, Ankrd2, Apex2, Aqp7, Arg1, Arl6, Armcx3, Arr3, Bbox1, Bcl2l10,
Bet1, C11ORF85, C12ORF60, C14ORF180, C14ORF80, C17ORF58, C19ORF24, C1ORF53, C1qtnf3, C20ORF141, C20ORF195, C2ORF44, C2ORF57, C5ORF42, Cabyr, Cartpt, Castor1, Cav1, Ccdc146, Ccn4, Cd247, Cd4, Cd53, Cd74, Cebpe,
Chad, Chd1l, Chrnb1, Cinp, Clcc1, Cln3, Col4a2, Col6a1, Col9a2, Colec11, Crip1, Cst5, Ctns, Cxcl10, Cyp24a1, Cyp26a1, Dcp1b, Degs2, Depdc7, Derl2, Derl3, Dmbt1, Dpp4, Drd1, Dus4l,
Ebf4, Efhd1, Elfn1, Elmo1, Emp3, Eno4, Exoc3l2, F10, Fam53a, Fastkd5, Fgd6, G6pc1, Galnt1, Gbx1, Gdpd4, Gnpda2, Gnrh1, Gpc3, Gpr149, Gpr6, Gpr83, Gpr88, Gprin3, Grk1, Grtp1,
Grxcr2, Ngb, Haus4, Heatr1, Heatr6, Hmgb4, Hook3, Hoxa10, Hscb, Hsd17b10, Hsd3b1, Hsd3b7, Htr4, Hyal2, Idh1, Ifit1bl2, Il17b, Il1rl1, Ino80c, Isoc1, Isyna1, Itgal, Itgam, Izumo1r, Jmjd8,
Kcne4, Kcnip1, Kdm4d, Khk, Kif18a, Klhl10, Klhl5, Kprp, Krt14, Krt15, Kti12, Lamb2, Lancl3, Lcn2, Lenep, Lgals12, Lhx6, Lman1l, Lrrc10, Lrrc38, Lrrc63, Magohb, Magt1, Map3k11, Mchr1,
Meox2, Mesp1, Mettl1, Mettl21a, Mmp3, Mob3b, Mpo, Mrgpre, Mttp, Muc13, Myl12b, Mylk, Mypn, Naaladl2, Nab1, Nfkbid, Ngfr, Nhej1, Nipal4, Nlrc5, Nlrx1, Npy2r, Nr4a2, Nrg4, Ntrk1,
Nudcd2, Nudt16, Nupr1, Oas1b, Odf2l, OR1I1, Or52i2, Or6f1, Or6s1, Osgin1, Pacrgl, Pak1ip1, Panx3, Pcdh8, Pde10a, Pdia5, Pdik1l, Peli1, Pfdn4, Phospho2, Pik3cg, Piwil2, Pla2g3, Plac1, Plbd1,
Plekha7, Plin5, Pnma2, Pold1, Ppp1r2, Pwp1, Rab3b, Ralb, Rgs9, Ric8b, Ripk3, Rlbp1, Rpl3l, Rtl3, Rxrg, Sardh, Sass6, Scara5, Sell, Sema3c, SERPINA1, Sertad4, Sft2d2, Sgcd, Sgcz,
Sgo2a, Shh, Shq1, Shroom1, Sigirr, Six3, Slamf7, Slc16a10, Slc18a3, Slc25a24, Slc26a3, Slc2a9, Slc30a10, Slc5a11, Slc67a2, Slc6a13, Slc6a18, Smarca4, Smc5, Smc6, Smtn, Spaca7, Spag11b, Spink1, Srbd1,
Ssbp4, Stab1, Sycn, Sytl5, Tac1, Tars1, TAS2R1, Tbc1d10c, Tbx2, Tbxa2r, Tcerg1l, Tcf21, Tead4, Terf1, Tex22, Tgfbr1, Tgm6, Thsd1, Tifa, Timp1, Tjp3, Tmem161b, Tmem176a, Tmem190, Tmprss11d,
Tpcn2, Tpo, Trat1, Tslp, Ttll4, Txnrd2, Tyms, Ucp1, Ufsp1, Upb1, Vamp5, Vangl2, Vav1, Vkorc1, Vma22, Vps37c, Vwa5a, Wfdc9, Wnt16, Wnt2, Ythdf2, Zbp1, Zbtb20, ZNF267, Zng1,
Zp2

Down-regulated or lower (300):
Abca1, Acox2, Actr6, Adora1, Adprhl1, Aldh7a1, Allc, Ankrd26, Anks1, Ap1g2, Ap1s3, Ap3m1, Apaf1, Apba1, Apbb2, Apex1, Apobec2, Arl6ip4, Armc3, Ascc3, Atg3, Bbs1, Bicd2, Bicdl1, Blnk,
Btbd2, C12ORF66, C1ORF111, C4ORF19, Ccdc43, Ccdc87, Cd164l2, Cda, Cdk5, Cdk5rap2, Cdr2, Celsr2, Cenpw, Cep72, Cfap52, Clasp1, Clk3, Cript, Crisp1, Cthrc1, Cul9, Cwf19l2, Dapk3, Ddhd2, Ddx18,
Ddx51, Ddx59, Dhx37, Dixdc1, Dolk, Drg2, Dsn1, Dtx3l, Dync2i1, Eapp, Eef1akmt1, EIF2S3, Eif4b, Ell2, Eloa, Elovl7, Elp4, Eme1, Enc1, Eri1, Exoc8, Fads3, Fam107b, Fam89a, Fam8a1,
Fbxl15, Fbxo16, Fgd3, Fn3k, Foxi2, Foxk2, Foxr2, Fpr2, Fyttd1, Ggps1, Glrx5, Gls2, Gls, Glt8d2, Gnat1, Gnb5, Gpatch2, Grm8, Gtf2h5, Gtpbp3, Hddc2, Herc2, Higd1c, Hmbox1, Cpd, Hoxc5,
Hoxd1, Hsh2d, Htr2b, Htra2, Il12b, Inhbb, Inpp1, Insr, Ints6l, Invs, Ipmk, Itgb6, Itpkb, Itsn2, Kcnj3, Kcnn1, Kcnq2, Kctd18, Kctd3, Kif1c, Kif20a, Kremen2, Krt18, Krt73, Krt77,
Krt8, Lcn8, Lcorl, Limk1, Lrrcc1, Lysmd2, Maea, Mbd1, Med12, Metap1, Mfap3l, Mon1a, Mre11a, Mrpl41, Mrps34, Mrrf, Mtch2, Mybl2, Myf6, Myo7a, Ncapd3, Nck1, Necab3, Nell1, Nfic,
Notch1, Nox3, Nploc4, Npnt, Nr2f1, Nrn1, Nsrp1, Nudt12, Nup214, Ogfrl1, Otop3, Otud7b, Pard6a, Parg, Pclo, Pcsk6, Pdgfa, Pla2g7, Plekho1, Plpbp, Plxdc1, Poglut1, Polr1b, Polr1c, Polr2a,
Pou4f1, Ppfibp2, Ppil3, Preb, Prokr1, Prrt3, Prrx1, Prss58, Psmb3, Psmd5, Psmd9, Psmf1, Ptpdc1, Ptpn14, Ptpn3, Purg, Pygo2, Rap1gap2, Rbfa, Rbm8a, Rbmx, Rc3h1, Rdm1, Recql4, Rgs6,
Rims4, Rnd3, Rpa1, Rpgrip1, Rpgrip1l, Rwdd1, S100a1, Sack1e, Sack1g, Samm50, Sart1, Scamp1, Scgn, Scrt2, Sec23a, Sec24b, Septin7, Shisa4, Shprh, Skp2, Slc16a6, Slc17a3, Slc22a5, Slc24a1, Slc2a6,
Slc30a3, Slc6a8, Spg11, Spin4, Srl, Srp19, Ssna1, Sstr5, St3gal6, Stard10, Stk39, Sv2b, Svil, Taf3, Tas1r2, Tas2r131, Tbc1d1, Tbc1d25, Tbl1xr1, Tbp, Tbx21, Tcf19, Tekt5, Tigd2, Tle6,
Tll1, Tm4sf1, Tmem151a, Tmem167, Tmem8b, Tnfrsf1a, Tnks2, Tnnt2, Tns2, Togaram1, Tomm22, Topbp1, Tpcn1, Traf3, Trim16, Trim36, Triobp, Tspan12, Ttc19, Ttll11, Ttll7, Tyk2, Ube2g1, Ube3c, Ubxn8,
Ufd1, Uggt1, Ugt1a6a, Unc119b, Uncx, Urb2, Vps13a, Washc3, Yeats2, Zbtb26, Zbtb4, Zbtb6, Zcchc2, Zdhhc21, Zfp128, Zfp2, Zfp354c, Zfp609, Zfp704, Zfx, Zkscan3, Zkscan6, Zmat3, ZNF266
